Disease: Brain Ischemia
Species: Homo sapiens
Database: DisGeNET, curated associations
UMLS: C0007786
Class: Disease or Syndrome

Associated genes (60):
- MMP9 (matrix metallopeptidase 9): score 0.56; CTD; 1 papers
- CAT (catalase): score 0.51; CTD; 1 papers
- HIF1A (hypoxia inducible factor 1 subunit alpha): score 0.51; CTD; 1 papers
- IL17A (interleukin 17A): score 0.51; CTD; 1 papers
- IL18 (interleukin 18): score 0.51; CTD; 1 papers
- CXCL10 (C-X-C motif chemokine ligand 10): score 0.51; CTD; 1 papers
- CCL2 (C-C motif chemokine ligand 2): score 0.51; CTD; 2 papers
- PTGS2 (prostaglandin-endoperoxide synthase 2): score 0.50; CTD; 4 papers
- TNFRSF1A (TNF receptor superfamily member 1A): score 0.50; CTD; 1 papers
- CASP3 (caspase 3): score 0.34; CTD; 2 papers
- SOD1 (superoxide dismutase 1): score 0.34; CTD; 1 papers
- BDNF (brain derived neurotrophic factor): score 0.33; CTD; 1 papers
- F2 (coagulation factor II, thrombin): score 0.32; CTD; 2 papers
- IL1B (interleukin 1 beta): score 0.32; CTD; 4 papers
- F5 (coagulation factor V): score 0.31; CTD; 1 papers
- IL1RN (interleukin 1 receptor antagonist): score 0.31; CTD; 1 papers
- IL6 (interleukin 6): score 0.31; CTD; 2 papers
- MPO (myeloperoxidase): score 0.31; CTD; 1 papers
- MTHFR (methylenetetrahydrofolate reductase): score 0.31; CTD; 1 papers
- PLAT (plasminogen activator, tissue type): score 0.31; CTD; 24 papers
- MAPK1 (mitogen-activated protein kinase 1): score 0.31; CTD; 1 papers
- STAT3 (signal transducer and activator of transcription 3): score 0.31; CTD; 1 papers
- TNF (tumor necrosis factor): score 0.31; CTD; 1 papers
- TP53 (tumor protein p53): score 0.31; CTD; 1 papers
- UCP2 (uncoupling protein 2): score 0.31; CTD; 1 papers
- ASIC1 (acid sensing ion channel subunit 1): score 0.30; CTD; 1 papers
- ADD3 (adducin 3): score 0.30; CTD; 1 papers
- PARP1 (poly(ADP-ribose) polymerase 1): score 0.30; CTD; 1 papers
- ALB (albumin): score 0.30; CTD; 1 papers
- CASP9 (caspase 9): score 0.30; CTD; 1 papers
- CEBPB (CCAAT enhancer binding protein beta): score 0.30; CTD; 1 papers
- CHRM1 (cholinergic receptor muscarinic 1): score 0.30; CTD; 1 papers
- CCR4 (C-C motif chemokine receptor 4): score 0.30; CTD; 1 papers
- ACE (angiotensin I converting enzyme): score 0.30; CTD; 1 papers
- EGR1 (early growth response 1): score 0.30; CTD; 1 papers
- GPX1 (glutathione peroxidase 1): score 0.30; CTD; 1 papers
- ICAM1 (intercellular adhesion molecule 1): score 0.30; CTD; 2 papers
- IL1A (interleukin 1 alpha): score 0.30; CTD; 1 papers
- IL10RB (interleukin 10 receptor subunit beta): score 0.30; CTD; 1 papers
- IL12RB1 (interleukin 12 receptor subunit beta 1): score 0.30; CTD; 1 papers
- JUN (Jun proto-oncogene, AP-1 transcription factor subunit): score 0.30; CTD; 1 papers
- NFKB1 (nuclear factor kappa B subunit 1): score 0.30; CTD; 1 papers
- NFKBIA (NFKB inhibitor alpha): score 0.30; CTD; 1 papers
- NOS2 (nitric oxide synthase 2): score 0.30; CTD; 2 papers
- PLAU (plasminogen activator, urokinase): score 0.30; CTD; 4 papers
- MAPK3 (mitogen-activated protein kinase 3): score 0.30; CTD; 1 papers
- MAP2K1 (mitogen-activated protein kinase kinase 1): score 0.30; CTD; 1 papers
- RB1 (RB transcriptional corepressor 1): score 0.30; CTD; 1 papers
- RELA (RELA proto-oncogene, NF-kB subunit): score 0.30; CTD; 1 papers
- CCL3 (C-C motif chemokine ligand 3): score 0.30; CTD; 2 papers
- CCL4 (C-C motif chemokine ligand 4): score 0.30; CTD; 1 papers
- CCL11 (C-C motif chemokine ligand 11): score 0.30; CTD; 1 papers
- SELE (selectin E): score 0.30; CTD; 1 papers
- SOD2 (superoxide dismutase 2): score 0.30; CTD; 3 papers
- TNFRSF1B (TNF receptor superfamily member 1B): score 0.30; CTD; 1 papers
- DYNLL1 (dynein light chain LC8-type 1): score 0.30; CTD; 1 papers
- IL17RA (interleukin 17 receptor A): score 0.30; CTD; 1 papers
- BBC3 (BCL2 binding component 3): score 0.30; CTD; 1 papers
- CYCS (cytochrome c, somatic): score 0.30; CTD; 1 papers
- DIABLO (diablo IAP-binding mitochondrial protein): score 0.30; CTD; 1 papers
